# acute pancreatitis

Organism: Homo sapiens
Source: Alliance of Genome Resources disease annotations
Evidence codes: IAGP association of genotype and phenotype; IDA direct assay; IEA electronic annotation; IEP expression pattern

A pancreatitis that is characterized by inflammation of the pancreas over a short period of time and has symptoms of severe abdominal pain, nausea, vomiting, diarrhea, fever, and shock.

Associated genes (42):
- ATP2A2 (ATPase sarcoplasmic/endoplasmic reticulum Ca2+ transporting 2): marker via orthology, IEA based on Atp2a2 (Rno)
- BCL2L1 (BCL2 like 1): marker via orthology, IEA based on Bcl2l1 (Rno)
- BIRC5 (baculoviral IAP repeat containing 5): marker via orthology, IEA based on Birc5 (Rno)
- CCK (cholecystokinin): marker, IEP PMID:11185710
- CD163 (CD163 molecule): marker, IEP PMID:26339412
- CDKN1A (cyclin dependent kinase inhibitor 1A): marker via orthology, IEA based on Cdkn1a (Rno)
- CX3CL1 (C-X3-C motif chemokine ligand 1): implicated via orthology, IEA based on Cx3cl1 (Rno)
- EDNRA (endothelin receptor type A): implicated via orthology, IEA based on Ednra (Rno)
- F3 (coagulation factor III, tissue factor): marker, IEP PMID:27923687
- F7 (coagulation factor VII): implicated, IDA PMID:17506000
- GSS (glutathione synthetase): marker via orthology, IEA based on Gss (Rno)
- HMGB1 (high mobility group box 1): implicated via orthology, IEA based on Hmgb1 (Rno)
- HSPA5 (heat shock protein family A (Hsp70) member 5): marker via orthology, IEA based on Hspa5 (Rno)
- ICAM1 (intercellular adhesion molecule 1): implicated via orthology, IEA based on Icam1 (Rno)
- IL10 (interleukin 10): implicated, IAGP PMID:27173345 | marker via orthology, IEA based on Il10 (Rno)
- IL4 (interleukin 4): marker via orthology, IEA based on Il4 (Rno)
- IRF9 (interferon regulatory factor 9): marker via orthology, IEA based on Irf9 (Rno)
- JAK1 (Janus kinase 1): marker via orthology, IEA based on Jak1 (Rno)
- KIT (KIT proto-oncogene, receptor tyrosine kinase): marker via orthology, IEA based on Kit (Rno)
- KMO (kynurenine 3-monooxygenase): implicated via orthology, IEA based on Kmo (Rno)
- KRAS (KRas proto-oncogene, GTPase): marker via orthology, IEA based on Kras (Rno)
- LEP (leptin): marker via orthology, IEA based on Lep (Rno)
- MDM2 (MDM2 proto-oncogene): marker via orthology, IEA based on Mdm2 (Rno)
- MIR155 (microRNA 155): marker, IEP PMID:30497068; IEP PMID:29937734
- MTNR1B (melatonin receptor 1B): implicated via orthology, IEA based on Mtnr1b (Rno)
- PROC (protein C, inactivator of coagulation factors Va and VIIIa): implicated, IDA PMID:19680809
- PROCR (protein C receptor): implicated via orthology, IEA based on Procr (Rno)
- PTAFR (platelet activating factor receptor): implicated via orthology, IEA based on Ptafr (Rno)
- REG1A (regenerating family member 1 alpha): implicated via orthology, IEA based on Reg1a (Rno) | marker via orthology, IEA based on Reg1a (Rno)
- REG1B (regenerating family member 1 beta): implicated via orthology, IEA based on Reg1a (Rno) | marker via orthology, IEA based on Reg1a (Rno)
- REG3A (regenerating family member 3 alpha): implicated via orthology, IEA based on Reg3a (Rno), Reg3b (Rno) | marker via orthology, IEA based on Reg3b (Rno)
- REG3G (regenerating family member 3 gamma): implicated via orthology, IEA based on Reg3a (Rno), Reg3b (Rno) | marker via orthology, IEA based on Reg3b (Rno)
- SERPINA1 (serpin family A member 1): marker via orthology, IEA based on Serpina1 (Rno) | marker, IEP PMID:26634430
- SERPINC1 (serpin family C member 1): implicated, IDA PMID:19546838
- SERPINF1 (serpin family F member 1): marker via orthology, IEA based on Serpinf1 (Rno)
- SERPING1 (serpin family G member 1): marker via orthology, IEA based on Serping1 (Rno)
- SPINK1 (serine peptidase inhibitor Kazal type 1): implicated via orthology, IEA based on Spink1 (Rno)
- TNF (tumor necrosis factor): marker via orthology, IEA based on Tnf (Rno)
- TNFRSF1A (TNF receptor superfamily member 1A): marker via orthology, IEA based on Tnfrsf1a (Rno)
- TNFRSF1B (TNF receptor superfamily member 1B): marker via orthology, IEA based on Tnfrsf1b (Rno)
- TREM1 (triggering receptor expressed on myeloid cells 1): implicated via orthology, IEA based on Trem1 (Rno)
- VWF (von Willebrand factor): marker via orthology, IEA based on Vwf (Rno)

Shown not to apply (1):
- IL10 : not implicated, IAGP PMID:27173345

Further genes annotated to more specific terms (32):
ADCYAP1 ARG1 BECN1 BTG2 CALCA CASP3 CCL2 CD46 CD59 CTSB CXCL1 CXCL2 CXCL3 IL17A IL1B IL1RN IL6 MIF MMP2 NFKBIA NOS1 NOS2 PDX1 RELA SELP
SERPINE1 SERPINF2 TACR1 TBXAS1 TLR2 TLR4 TLR9

Identifier: DOID:2913
Parent terms: is a pancreatitis
Child terms with annotated genes: acute necrotizing pancreatitis (34)
